Organism: Xenopus tropicalis
Source: Alliance of Genome Resources disease annotations
Evidence codes: IEA electronic annotation

Associated genes (1):
- cnnm4 (cyclin and CBS domain divalent metal cation transport mediator 4): implicated via orthology, IEA based on CNNM4 (Hsa)

Disease: Jalili syndrome
A syndrome characterized by amelogenesis imperfecta and cone-rod retinal dystrophy that has material basis in homozygous or compound heterozygous mutation in CNNM4 on chromosome 2q11.2.
Identifier: DOID:0111404
Synonyms: cone rod dystrophy-amelogenesis imperfecta; cone rod dystrophy-amelogenesis imperfecta syndrome; cone-rod dystrophy and amelogenesis imperfecta
Parent terms: is a cone-rod dystrophy; is a autosomal recessive disease; is a retinitis pigmentosa; is a amelogenesis imperfecta; is a syndrome
